Gene set: Erythroblastosis
Species: Homo sapiens
Database: Enrichr library DisGeNET
Set type: genes associated with a disease
Resource: https://www.disgenet.org

Genes (49):
ADIPOR1, AMACR, AR, BAALC, BGN, CAV1, CCND1, CD44, CD99, CDK10, CEBPB, E2F1, EGF, EGFR, EPO, ERBB2, ERBB3, ERBB4, ETS1, ETS2, EWSR1, FOS, FOSB, GSN, HNF1B,
IDH2, JUN, JUNB, JUND, KDR, KLF1, KLK3, MIB1, MIR221, MIR320A, MIR326, MTOR, NPEPPS, NPTN, PLAG1, PROS1, PSAT1, PTEN, RBM3, SPINK1, TBX22, THRA, TMPRSS2, VDR
